Set: Cardiomyopathy
Species: Homo sapiens
Database: Enrichr library Jensen DISEASES
Set type: genes associated with a disease
Resource: http://diseases.jensenlab.org/

Genes (80):
- AARS2 (alanyl-tRNA synthetase 2, mitochondrial)
- ABCC9 (ATP binding cassette subfamily C member 9)
- ACADVL (acyl-CoA dehydrogenase very long chain)
- ACTC1 (actin alpha cardiac muscle 1)
- ACTN2 (actinin alpha 2)
- AGK (acylglycerol kinase)
- BAG3 (BAG cochaperone 3)
- BRAF (B-Raf proto-oncogene, serine/threonine kinase)
- CALR3 (calreticulin 3)
- CAV3 (caveolin 3)
- CRYAB (crystallin alpha B)
- CSRP3 (cysteine and glycine rich protein 3)
- CTNNA3 (catenin alpha 3)
- DES (desmin)
- DMD (dystrophin)
- DNAJC19 (DnaJ heat shock protein family (Hsp40) member C19)
- DSC2 (desmocollin 2)
- DSG2 (desmoglein 2)
- DSP (desmoplakin)
- EMD (emerin)
- EYA4 (EYA transcriptional coactivator and phosphatase 4)
- FKRP (fukutin related protein)
- FKTN (fukutin)
- FPGT-TNNI3K (FPGT-TNNI3K readthrough)
- GATA4 (GATA binding protein 4)
- GATAD1 (GATA zinc finger domain containing 1)
- GJA5 (gap junction protein alpha 5)
- GTPBP3 (GTP binding protein 3, mitochondrial)
- JPH2 (junctophilin 2)
- JUP (junction plakoglobin)
- KRAS (KRas proto-oncogene, GTPase)
- LAMA4 (laminin subunit alpha 4)
- LMNA (lamin A/C)
- MAP2K1 (mitogen-activated protein kinase kinase 1)
- MAP2K2 (mitogen-activated protein kinase kinase 2)
- MT-CYB (mitochondrially encoded cytochrome b)
- MTO1 (mitochondrial tRNA translation optimization 1)
- MYBPC3 (myosin binding protein C3)
- MYH6 (myosin heavy chain 6)
- MYH7 (myosin heavy chain 7)
- MYL2 (myosin light chain 2)
- MYL3 (myosin light chain 3)
- MYLK2 (myosin light chain kinase 2)
- MYO6 (myosin VI)
- MYOZ2 (myozenin 2)
- MYPN (myopalladin)
- NDUFB11 (NADH:ubiquinone oxidoreductase subunit B11)
- NEXN (nexilin F-actin binding protein)
- NPPA (natriuretic peptide A)
- OPA1 (OPA1 mitochondrial dynamin like GTPase)
- PKP2 (plakophilin 2)
- PLN (phospholamban)
- PRDM16 (PR/SET domain 16)
- PRKAG2 (protein kinase AMP-activated non-catalytic subunit gamma 2)
- PSEN1 (presenilin 1)
- PSEN2 (presenilin 2)
- RAF1 (Raf-1 proto-oncogene, serine/threonine kinase)
- RBM20 (RNA binding motif protein 20)
- RYR2 (ryanodine receptor 2)
- SCN5A (sodium voltage-gated channel alpha subunit 5)
- SCO2 (synthesis of cytochrome C oxidase 2)
- SDHA (succinate dehydrogenase complex flavoprotein subunit A)
- SGCD (sarcoglycan delta)
- SLC25A4 (solute carrier family 25 member 4)
- TAFAZZIN (tafazzin, phospholipid-lysophospholipid transacylase)
- TBX20 (T-box transcription factor 20)
- TBX5 (T-box transcription factor 5)
- TCAP (titin-cap)
- TGFB3 (transforming growth factor beta 3)
- TMEM43 (transmembrane protein 43)
- TMPO (thymopoietin)
- TNNC1 (troponin C1, slow skeletal and cardiac type)
- TNNI3 (troponin I3, cardiac type)
- TNNI3K (TNNI3 interacting kinase)
- TNNT2 (troponin T2, cardiac type)
- TPM1 (tropomyosin 1)
- TSFM (Ts translation elongation factor, mitochondrial)
- TTN (titin)
- VCL (vinculin)
- ZFPM2 (zinc finger protein, FOG family member 2)
